Organism: Homo sapiens
Source: miEAA, GO Annotations indirect mature

microRNAs (1348):
hsa-miR-208a-3p, hsa-miR-7847-3p, hsa-miR-4526, hsa-miR-4634, hsa-miR-552-3p, hsa-miR-4739, hsa-miR-3941, hsa-miR-5011-5p, hsa-miR-4429, hsa-miR-4658, hsa-miR-1343-3p, hsa-miR-548av-3p, hsa-miR-3919, hsa-miR-6856-5p, hsa-miR-3934-5p, hsa-miR-4284, hsa-miR-3184-5p, hsa-miR-935, hsa-miR-1323, hsa-miR-378g, hsa-miR-5087, hsa-miR-7155-3p, hsa-miR-4722-5p, hsa-miR-6719-3p, hsa-miR-6836-5p,
hsa-miR-4537, hsa-miR-330-3p, hsa-miR-3175, hsa-miR-3606-3p, hsa-miR-1270, hsa-miR-4725-3p, hsa-miR-26a-5p, hsa-miR-6748-3p, hsa-miR-1296-3p, hsa-miR-6134, hsa-miR-103a-3p, hsa-miR-548ay-3p, hsa-miR-20b-5p, hsa-miR-4731-5p, hsa-miR-6750-3p, hsa-miR-4672, hsa-miR-6820-3p, hsa-miR-196a-5p, hsa-miR-933, hsa-miR-3689c, hsa-miR-3620-5p, hsa-miR-3148, hsa-miR-200b-3p, hsa-miR-548e-5p, hsa-miR-4777-3p,
hsa-miR-144-3p, hsa-miR-4474-5p, hsa-miR-4732-5p, hsa-miR-548a-5p, hsa-miR-485-5p, hsa-miR-5579-5p, hsa-miR-143-3p, hsa-miR-3120-5p, hsa-miR-6832-5p, hsa-miR-1307-3p, hsa-miR-3945, hsa-miR-6127, hsa-miR-3667-3p, hsa-miR-1277-5p, hsa-miR-4772-3p, hsa-miR-200a-5p, hsa-miR-29b-2-5p, hsa-miR-578, hsa-miR-6507-5p, hsa-miR-199b-5p, hsa-miR-6807-3p, hsa-miR-889-5p, hsa-miR-1303, hsa-miR-5684, hsa-miR-548aa,
hsa-miR-6720-5p, hsa-miR-770-5p, hsa-miR-4270, hsa-miR-4487, hsa-miR-7843-5p, hsa-miR-3199, hsa-miR-6876-3p, hsa-miR-146a-5p, hsa-miR-4524a-3p, hsa-miR-324-5p, hsa-miR-6500-5p, hsa-miR-32-3p, hsa-miR-1243, hsa-miR-5006-5p, hsa-miR-3649, hsa-miR-508-5p, hsa-miR-6075, hsa-miR-548az-3p, hsa-miR-30c-2-3p, hsa-miR-942-3p, hsa-miR-615-3p, hsa-miR-4746-3p, hsa-miR-1295b-5p, hsa-miR-6840-3p, hsa-miR-339-5p,
hsa-miR-338-3p, hsa-miR-6887-5p, hsa-miR-7161-5p, hsa-miR-5094, hsa-miR-4306, hsa-miR-3144-5p, hsa-miR-875-3p, hsa-miR-4446-5p, hsa-miR-4784, hsa-miR-4717-3p, hsa-miR-548i, hsa-miR-383-3p, hsa-miR-4707-3p, hsa-miR-506-3p, hsa-miR-4312, hsa-miR-337-5p, hsa-miR-6809-3p, hsa-miR-939-5p, hsa-miR-5700, hsa-miR-3658, hsa-miR-23a-3p, hsa-miR-374c-5p, hsa-miR-3074-3p, hsa-miR-4524b-5p, hsa-miR-345-3p,
hsa-miR-375-3p, hsa-miR-607, hsa-miR-6077, hsa-miR-6131, hsa-miR-423-3p, hsa-miR-136-5p, hsa-miR-1180-3p, hsa-miR-5186, hsa-miR-3659, hsa-miR-603, hsa-miR-7114-5p, hsa-miR-3164, hsa-miR-3130-5p, hsa-miR-5587-3p, hsa-miR-1913, hsa-miR-6767-3p, hsa-miR-6849-3p, hsa-miR-541-5p, hsa-miR-320e, hsa-miR-4765, hsa-miR-4492, hsa-miR-4750-3p, hsa-miR-5000-3p, hsa-miR-2117, hsa-miR-3689b-5p,
hsa-miR-627-3p, hsa-miR-759, hsa-miR-140-3p, hsa-miR-4275, hsa-miR-6777-5p, hsa-miR-6760-3p, hsa-miR-5681a, hsa-miR-3928-3p, hsa-miR-4501, hsa-miR-1249-5p, hsa-miR-3975, hsa-miR-4451, hsa-miR-3927-5p, hsa-miR-34c-5p, hsa-miR-550a-3-5p, hsa-miR-4789-5p, hsa-miR-506-5p, hsa-miR-548h-5p, hsa-miR-4646-5p, hsa-miR-372-5p, hsa-miR-215-5p, hsa-miR-188-5p, hsa-miR-15b-5p, hsa-miR-148a-3p, hsa-miR-208a-5p,
hsa-miR-3167, hsa-miR-7705, hsa-miR-4503, hsa-miR-3660, hsa-miR-548f-3p, hsa-miR-6781-5p, hsa-miR-7154-3p, hsa-miR-215-3p, hsa-miR-1297, hsa-miR-342-5p, hsa-miR-380-3p, hsa-miR-2054, hsa-miR-2116-5p, hsa-miR-1245b-3p, hsa-miR-204-5p, hsa-miR-4710, hsa-miR-7-5p, hsa-miR-6894-5p, hsa-miR-3942-3p, hsa-miR-3147, hsa-miR-4755-3p, hsa-miR-2392, hsa-miR-4720-3p, hsa-miR-1271-3p, hsa-miR-6874-3p,
hsa-miR-181c-5p, hsa-miR-6742-5p, hsa-miR-7162-3p, hsa-miR-4436b-5p, hsa-miR-4301, hsa-miR-372-3p, hsa-miR-6810-5p, hsa-miR-4424, hsa-miR-548q, hsa-miR-2467-3p, hsa-miR-651-5p, hsa-miR-569, hsa-miR-128-1-5p, hsa-miR-4510, hsa-miR-30b-5p, hsa-miR-6776-5p, hsa-miR-7852-3p, hsa-miR-671-5p, hsa-miR-3921, hsa-miR-371a-5p, hsa-miR-34b-3p, hsa-miR-23a-5p, hsa-miR-4716-5p, hsa-miR-4649-5p, hsa-miR-3689a-3p,
hsa-miR-187-3p, hsa-miR-7160-5p, hsa-miR-659-3p, hsa-miR-1-3p, hsa-miR-2110, hsa-miR-3116, hsa-miR-9-3p, hsa-miR-548ah-3p, hsa-miR-3616-3p, hsa-miR-6086, hsa-miR-4499, hsa-miR-3160-3p, hsa-miR-4796-3p, hsa-miR-548ae-3p, hsa-miR-1910-5p, hsa-miR-3191-5p, hsa-miR-1825, hsa-miR-185-5p, hsa-miR-10a-5p, hsa-miR-548k, hsa-miR-1273h-5p, hsa-miR-516b-3p, hsa-miR-1322, hsa-miR-7112-3p, hsa-miR-4485-5p,
hsa-miR-7106-5p, hsa-miR-6762-3p, hsa-miR-1185-2-3p, hsa-miR-6888-3p, hsa-miR-4496, hsa-miR-19a-3p, hsa-miR-6794-5p, hsa-miR-3670, hsa-miR-4633-5p, hsa-miR-208b-3p, hsa-miR-3663-5p, hsa-miR-4328, hsa-miR-7160-3p, hsa-miR-6771-5p, hsa-miR-8052, hsa-miR-367-3p, hsa-miR-519d-3p, hsa-miR-146a-3p, hsa-miR-3156-3p, hsa-miR-363-3p, hsa-miR-4766-5p, hsa-miR-505-3p, hsa-miR-3150b-3p, hsa-miR-29a-3p, hsa-miR-224-5p,
hsa-miR-362-3p, hsa-miR-665, hsa-miR-548d-3p, hsa-miR-5699-3p, hsa-miR-3154, hsa-miR-4653-5p, hsa-miR-548ap-3p, hsa-miR-182-5p, hsa-miR-1237-5p, hsa-miR-873-3p, hsa-miR-1226-3p, hsa-miR-888-5p, hsa-miR-623, hsa-miR-6808-5p, hsa-miR-708-5p, hsa-miR-6733-3p, hsa-miR-4749-5p, hsa-miR-4433a-5p, hsa-miR-4293, hsa-miR-6773-3p, hsa-miR-6748-5p, hsa-miR-532-5p, hsa-miR-3202, hsa-miR-125a-5p, hsa-miR-4523,
hsa-miR-3606-5p, hsa-miR-151a-5p, hsa-miR-4534, hsa-miR-4478, hsa-miR-6746-5p, hsa-miR-4652-5p, hsa-miR-1225-3p, hsa-miR-769-5p, hsa-miR-4529-5p, hsa-miR-6754-3p, hsa-miR-106a-5p, hsa-miR-6821-5p, hsa-miR-6815-3p, hsa-miR-6882-5p, hsa-miR-3689a-5p, hsa-miR-6749-3p, hsa-miR-489-3p, hsa-miR-576-5p, hsa-miR-1251-5p, hsa-miR-6727-3p, hsa-miR-1260b, hsa-miR-3185, hsa-miR-125a-3p, hsa-miR-411-5p, hsa-miR-192-5p,
hsa-miR-4522, hsa-miR-488-5p, hsa-miR-218-5p, hsa-miR-4781-3p, hsa-miR-107, hsa-miR-6868-3p, hsa-miR-4773, hsa-miR-373-5p, hsa-miR-6869-5p, hsa-miR-5002-5p, hsa-miR-498-5p, hsa-miR-1915-5p, hsa-miR-548ab, hsa-miR-3163, hsa-miR-3170, hsa-miR-4695-5p, hsa-miR-6854-5p, hsa-miR-3689d, hsa-miR-200b-5p, hsa-miR-449a, hsa-miR-6875-5p, hsa-miR-6874-5p, hsa-miR-6501-3p, hsa-miR-216a-3p, hsa-miR-99a-5p,
hsa-miR-548c-3p, hsa-miR-936, hsa-miR-6758-5p, hsa-miR-1276, hsa-miR-3664-5p, hsa-miR-124-3p, hsa-miR-1238-5p, hsa-miR-1236-3p, hsa-miR-4761-3p, hsa-miR-6851-5p, hsa-miR-548j-5p, hsa-miR-2053, hsa-miR-30a-3p, hsa-miR-513a-3p, hsa-miR-1468-3p, hsa-miR-6791-5p, hsa-miR-302c-3p, hsa-miR-3158-5p, hsa-miR-6892-5p, hsa-miR-96-3p, hsa-miR-8084, hsa-miR-3123, hsa-miR-6862-3p, hsa-miR-3614-5p, hsa-miR-148b-5p,
hsa-miR-556-5p, hsa-miR-377-5p, hsa-miR-520a-3p, hsa-miR-4748, hsa-miR-548f-5p, hsa-miR-205-3p, hsa-miR-183-5p, hsa-miR-6819-3p, hsa-miR-27a-3p, hsa-miR-6729-3p, hsa-miR-4472, hsa-miR-3135b, hsa-miR-548ar-3p, hsa-miR-329-3p, hsa-let-7a-5p, hsa-miR-128-2-5p, hsa-miR-3192-5p, hsa-miR-30e-3p, hsa-miR-3622b-3p, hsa-miR-5581-5p, hsa-miR-2276-5p, hsa-miR-6089, hsa-miR-6816-5p, hsa-miR-548ap-5p, hsa-miR-200c-3p,
hsa-miR-4477a, hsa-miR-130b-3p, hsa-miR-548ay-5p, hsa-miR-616-5p, hsa-miR-2682-3p, hsa-miR-373-3p, hsa-miR-379-5p, hsa-miR-567, hsa-miR-3929, hsa-miR-548h-3p, hsa-miR-142-3p, hsa-miR-1912-3p, hsa-miR-4505, hsa-miR-27b-3p, hsa-miR-6737-3p, hsa-miR-331-3p, hsa-miR-6838-5p, hsa-miR-4297, hsa-miR-15b-3p, hsa-miR-6750-5p, hsa-miR-143-5p, hsa-miR-4506, hsa-miR-135a-3p, hsa-miR-203b-5p, hsa-miR-320c,
hsa-miR-1271-5p, hsa-miR-92b-3p, hsa-miR-922, hsa-miR-2113, hsa-miR-151b, hsa-miR-4697-5p, hsa-miR-6511a-5p, hsa-miR-7977, hsa-miR-551b-3p, hsa-miR-1290, hsa-miR-876-5p, hsa-miR-1284, hsa-miR-301b-3p, hsa-miR-571, hsa-miR-562, hsa-miR-4662a-5p, hsa-miR-431-5p, hsa-miR-3671, hsa-miR-4705, hsa-miR-6722-3p, hsa-miR-188-3p, hsa-miR-501-5p, hsa-miR-3937, hsa-miR-211-5p, hsa-miR-410-3p,
hsa-miR-197-3p, hsa-miR-3913-5p, hsa-miR-4531, hsa-miR-92a-2-5p, hsa-miR-216b-3p, hsa-miR-548j-3p, hsa-miR-6499-3p, hsa-miR-449b-5p, hsa-miR-4745-5p, hsa-miR-4645-3p, hsa-miR-6783-5p, hsa-miR-20a-5p, hsa-miR-4776-3p, hsa-miR-6515-3p, hsa-miR-516a-3p, hsa-miR-1184, hsa-miR-4676-5p, hsa-miR-4422, hsa-miR-3129-3p, hsa-miR-6739-5p, hsa-miR-1199-5p, hsa-miR-550a-3p, hsa-miR-26a-1-3p, hsa-miR-4643, hsa-miR-1260a,
hsa-miR-640, hsa-miR-4286, hsa-miR-412-3p, hsa-miR-9-5p, hsa-miR-4269, hsa-miR-5010-3p, hsa-miR-1228-3p, hsa-miR-455-3p, hsa-miR-4799-5p, hsa-miR-340-5p, hsa-miR-6892-3p, hsa-miR-4279, hsa-miR-4768-5p, hsa-miR-6515-5p, hsa-miR-4530, hsa-miR-760, hsa-miR-4539, hsa-miR-130a-3p, hsa-miR-3689f, hsa-miR-3682-3p, hsa-miR-99a-3p, hsa-miR-491-5p, hsa-miR-6735-5p, hsa-miR-5004-3p, hsa-miR-6866-3p,
hsa-miR-195-5p, hsa-miR-663b, hsa-miR-4691-5p, hsa-miR-6751-3p, hsa-miR-548ad-5p, hsa-miR-342-3p, hsa-miR-8075, hsa-miR-27b-5p, hsa-miR-6809-5p, hsa-miR-4790-5p, hsa-miR-3126-5p, hsa-miR-129-5p, hsa-miR-550a-5p, hsa-miR-6130, hsa-miR-711, hsa-miR-6512-3p, hsa-miR-6863, hsa-miR-139-5p, hsa-miR-500b-5p, hsa-miR-6788-5p, hsa-miR-3609, hsa-miR-4257, hsa-miR-379-3p, hsa-miR-548aq-3p, hsa-miR-449b-3p,
hsa-miR-25-5p, hsa-miR-766-3p, hsa-miR-28-5p, hsa-miR-487a-3p, hsa-miR-6729-5p, hsa-miR-4445-5p, hsa-miR-4430, hsa-miR-205-5p, hsa-miR-4741, hsa-miR-411-3p, hsa-miR-3622a-5p, hsa-miR-5587-5p, hsa-miR-4313, hsa-miR-6818-5p, hsa-miR-6775-3p, hsa-miR-138-5p, hsa-miR-548ar-5p, hsa-miR-519c-3p, hsa-miR-6845-3p, hsa-miR-548n, hsa-miR-7109-5p, hsa-miR-6506-5p, hsa-miR-1262, hsa-miR-101-3p, hsa-miR-486-5p,
hsa-miR-6831-5p, hsa-miR-4489, hsa-miR-3529-5p, hsa-miR-6790-5p, hsa-miR-1185-1-3p, hsa-miR-661, hsa-miR-6132, hsa-miR-548az-5p, hsa-miR-548av-5p, hsa-miR-940, hsa-miR-4481, hsa-miR-6895-5p, hsa-miR-8055, hsa-miR-492, hsa-miR-378j, hsa-miR-4655-3p, hsa-miR-548aj-5p, hsa-miR-6777-3p, hsa-miR-4756-5p, hsa-miR-575, hsa-miR-650, hsa-miR-6795-3p, hsa-miR-514a-5p, hsa-miR-7703, hsa-miR-3168,
hsa-miR-877-5p, hsa-miR-378a-3p, hsa-miR-574-5p, hsa-miR-4292, hsa-miR-99b-3p, hsa-miR-4469, hsa-miR-23b-5p, hsa-miR-6764-5p, hsa-miR-105-5p, hsa-miR-6165, hsa-miR-452-5p, hsa-miR-4770, hsa-miR-365b-5p, hsa-miR-7159-3p, hsa-miR-4441, hsa-miR-4719, hsa-miR-2116-3p, hsa-miR-3692-5p, hsa-miR-6728-5p, hsa-miR-3974, hsa-miR-1205, hsa-miR-3689e, hsa-miR-656-3p, hsa-miR-6870-5p, hsa-miR-6871-3p,
hsa-miR-588, hsa-miR-6883-5p, hsa-miR-548am-3p, hsa-miR-548s, hsa-miR-8060, hsa-miR-33a-3p, hsa-miR-892c-5p, hsa-miR-181a-5p, hsa-miR-4753-5p, hsa-miR-1233-3p, hsa-miR-544b, hsa-miR-6507-3p, hsa-miR-6734-5p, hsa-miR-1305, hsa-miR-151a-3p, hsa-miR-377-3p, hsa-miR-6814-5p, hsa-let-7e-5p, hsa-miR-6734-3p, hsa-miR-365a-5p, hsa-miR-4726-5p, hsa-miR-532-3p, hsa-miR-3922-5p, hsa-miR-3136-3p, hsa-miR-548au-3p,
hsa-miR-1304-3p, hsa-miR-6792-3p, hsa-miR-6877-3p, hsa-miR-3924, hsa-miR-4255, hsa-miR-320b, hsa-miR-520f-3p, hsa-miR-3125, hsa-miR-4638-5p, hsa-miR-3611, hsa-miR-328-5p, hsa-miR-520g-3p, hsa-miR-4762-3p, hsa-miR-451b, hsa-miR-3186-3p, hsa-miR-648, hsa-miR-545-3p, hsa-miR-4650-3p, hsa-miR-301a-5p, hsa-miR-7157-3p, hsa-miR-4486, hsa-miR-550b-2-5p, hsa-miR-195-3p, hsa-miR-5100, hsa-miR-4755-5p,
hsa-miR-3122, hsa-miR-4779, hsa-miR-5008-3p, hsa-miR-1321, hsa-miR-3689b-3p, hsa-miR-4708-3p, hsa-miR-4635, hsa-miR-5687, hsa-miR-30a-5p, hsa-miR-214-5p, hsa-miR-6771-3p, hsa-miR-6721-5p, hsa-miR-6847-5p, hsa-miR-4455, hsa-miR-4283, hsa-miR-6821-3p, hsa-miR-6843-3p, hsa-miR-1272, hsa-miR-6881-3p, hsa-miR-3943, hsa-miR-7854-3p, hsa-miR-6083, hsa-miR-548p, hsa-miR-4745-3p, hsa-miR-503-5p,
hsa-miR-23b-3p, hsa-miR-4425, hsa-miR-34a-5p, hsa-miR-4780, hsa-miR-511-3p, hsa-miR-3180-3p, hsa-miR-4266, hsa-miR-4500, hsa-miR-429, hsa-miR-6718-5p, hsa-miR-4475, hsa-miR-7851-3p, hsa-miR-298, hsa-miR-3926, hsa-miR-4764-5p, hsa-miR-877-3p, hsa-miR-7162-5p, hsa-miR-513a-5p, hsa-miR-587, hsa-miR-7113-5p, hsa-miR-6741-3p, hsa-miR-378a-5p, hsa-miR-4682, hsa-miR-193b-3p, hsa-miR-3124-3p,
hsa-miR-183-3p, hsa-miR-6834-5p, hsa-miR-568, hsa-miR-6883-3p, hsa-miR-154-3p, hsa-miR-4711-5p, hsa-miR-4640-5p, hsa-miR-4447, hsa-miR-4473, hsa-miR-21-5p, hsa-miR-27a-5p, hsa-miR-5697, hsa-miR-22-5p, hsa-miR-17-5p, hsa-miR-548as-5p, hsa-miR-7156-3p, hsa-miR-4701-3p, hsa-miR-223-5p, hsa-miR-548aq-5p, hsa-miR-4325, hsa-miR-3605-5p, hsa-miR-511-5p, hsa-miR-297, hsa-miR-3944-5p, hsa-miR-8087,
hsa-miR-504-3p, hsa-miR-550b-3p, hsa-miR-7110-3p, hsa-miR-548au-5p, hsa-miR-100-3p, hsa-miR-3978, hsa-miR-301b-5p, hsa-miR-6780b-3p, hsa-miR-548g-5p, hsa-miR-8066, hsa-miR-484, hsa-miR-944, hsa-miR-548e-3p, hsa-miR-6832-3p, hsa-miR-6807-5p, hsa-miR-6859-5p, hsa-miR-500a-5p, hsa-miR-598-3p, hsa-miR-4760-3p, hsa-miR-18a-5p, hsa-miR-6797-5p, hsa-miR-762, hsa-miR-202-5p, hsa-miR-147a, hsa-miR-92a-1-5p,
hsa-miR-6893-3p, hsa-miR-3666, hsa-miR-7106-3p, hsa-miR-1294, hsa-miR-100-5p, hsa-miR-564, hsa-miR-8063, hsa-miR-34c-3p, hsa-miR-4484, hsa-miR-4433b-5p, hsa-miR-7976, hsa-miR-7111-3p, hsa-miR-7856-5p, hsa-miR-548c-5p, hsa-miR-570-3p, hsa-miR-6858-3p, hsa-miR-200c-5p, hsa-miR-583, hsa-miR-548x-5p, hsa-miR-365a-3p, hsa-miR-6780b-5p, hsa-miR-6790-3p, hsa-miR-186-5p, hsa-miR-4768-3p, hsa-miR-6504-3p,
hsa-miR-25-3p, hsa-miR-98-5p, hsa-miR-6088, hsa-miR-302b-3p, hsa-miR-577, hsa-miR-4660, hsa-miR-8068, hsa-miR-4463, hsa-miR-3677-5p, hsa-miR-8069, hsa-miR-626, hsa-miR-4700-3p, hsa-miR-7108-5p, hsa-miR-409-5p, hsa-miR-3187-3p, hsa-miR-4433b-3p, hsa-miR-548l, hsa-miR-3674, hsa-miR-149-3p, hsa-miR-6887-3p, hsa-miR-6873-3p, hsa-miR-3139, hsa-miR-300, hsa-miR-6780a-3p, hsa-miR-1299,
hsa-miR-4772-5p, hsa-miR-6730-3p, hsa-miR-216b-5p, hsa-miR-6862-5p, hsa-miR-887-5p, hsa-miR-130b-5p, hsa-miR-6720-3p, hsa-miR-633, hsa-miR-6765-3p, hsa-miR-5680, hsa-let-7d-5p, hsa-miR-3646, hsa-miR-6765-5p, hsa-miR-488-3p, hsa-miR-4423-3p, hsa-miR-361-5p, hsa-miR-2467-5p, hsa-miR-4303, hsa-miR-122b-3p, hsa-miR-6746-3p, hsa-miR-6754-5p, hsa-miR-4728-5p, hsa-miR-8485, hsa-miR-876-3p, hsa-miR-130a-5p,
hsa-miR-4674, hsa-miR-1229-3p, hsa-miR-1914-5p, hsa-miR-561-5p, hsa-miR-148b-3p, hsa-miR-670-5p, hsa-miR-6893-5p, hsa-miR-6889-5p, hsa-miR-3141, hsa-miR-186-3p, hsa-miR-26a-2-3p, hsa-miR-548at-3p, hsa-miR-4294, hsa-miR-1295b-3p, hsa-miR-5590-3p, hsa-miR-6822-5p, hsa-miR-767-5p, hsa-miR-5002-3p, hsa-miR-1207-5p, hsa-miR-6513-3p, hsa-miR-6828-5p, hsa-miR-1291, hsa-miR-548g-3p, hsa-miR-591, hsa-miR-4632-5p,
hsa-miR-423-5p, hsa-miR-376a-2-5p, hsa-miR-3927-3p, hsa-miR-146b-3p, hsa-miR-126-5p, hsa-miR-328-3p, hsa-miR-548ac, hsa-let-7f-5p, hsa-miR-7112-5p, hsa-miR-4716-3p, hsa-miR-92a-3p, hsa-miR-6715b-5p, hsa-miR-369-3p, hsa-miR-4633-3p, hsa-miR-6879-3p, hsa-miR-3180, hsa-miR-208b-5p, hsa-miR-5197-3p, hsa-miR-3127-3p, hsa-miR-4527, hsa-miR-223-3p, hsa-miR-1304-5p, hsa-miR-520c-3p, hsa-miR-6801-5p, hsa-miR-6081,
hsa-miR-658, hsa-miR-6852-5p, hsa-miR-30c-5p, hsa-miR-548y, hsa-miR-6839-5p, hsa-miR-449c-5p, hsa-miR-362-5p, hsa-miR-6885-5p, hsa-miR-5580-3p, hsa-miR-4666a-5p, hsa-miR-421, hsa-miR-548aw, hsa-miR-6860, hsa-miR-4482-5p, hsa-miR-6728-3p, hsa-miR-2276-3p, hsa-miR-216a-5p, hsa-miR-6503-5p, hsa-miR-18a-3p, hsa-miR-4706, hsa-miR-3915, hsa-miR-4253, hsa-miR-139-3p, hsa-miR-3665, hsa-miR-370-3p,
hsa-miR-4675, hsa-miR-1238-3p, hsa-miR-4694-3p, hsa-miR-3613-3p, hsa-miR-4443, hsa-miR-3662, hsa-miR-3681-3p, hsa-miR-548ak, hsa-miR-5008-5p, hsa-miR-6890-3p, hsa-miR-6879-5p, hsa-miR-3119, hsa-miR-93-3p, hsa-miR-7111-5p, hsa-miR-6833-3p, hsa-miR-6813-3p, hsa-miR-517-5p, hsa-miR-5693, hsa-miR-6780a-5p, hsa-miR-4721, hsa-miR-6516-3p, hsa-miR-135a-5p, hsa-miR-548aj-3p, hsa-miR-4256, hsa-miR-1909-3p,
hsa-miR-545-5p, hsa-miR-4708-5p, hsa-miR-4524a-5p, hsa-miR-136-3p, hsa-miR-1915-3p, hsa-miR-6500-3p, hsa-miR-4677-5p, hsa-miR-6895-3p, hsa-miR-6512-5p, hsa-miR-551b-5p, hsa-miR-210-3p, hsa-miR-6806-3p, hsa-miR-5586-5p, hsa-miR-6747-3p, hsa-miR-4714-5p, hsa-miR-302a-3p, hsa-miR-4711-3p, hsa-miR-1252-3p, hsa-miR-486-3p, hsa-miR-559, hsa-miR-203a-3p, hsa-miR-324-3p, hsa-miR-4744, hsa-miR-4465, hsa-miR-8065,
hsa-miR-1827, hsa-miR-675-5p, hsa-miR-652-3p, hsa-miR-4763-3p, hsa-miR-30d-5p, hsa-miR-490-3p, hsa-miR-5006-3p, hsa-miR-5189-3p, hsa-miR-892a, hsa-miR-539-5p, hsa-miR-625-5p, hsa-miR-1296-5p, hsa-miR-4436b-3p, hsa-miR-6770-5p, hsa-miR-548ah-5p, hsa-miR-6889-3p, hsa-miR-642a-5p, hsa-miR-4775, hsa-miR-6741-5p, hsa-miR-30b-3p, hsa-miR-6781-3p, hsa-miR-128-3p, hsa-miR-4311, hsa-miR-4713-5p, hsa-miR-4756-3p,
hsa-miR-4538, hsa-miR-548t-3p, hsa-miR-4712-5p, hsa-miR-6073, hsa-miR-5787, hsa-miR-8082, hsa-miR-6779-5p, hsa-miR-4668-5p, hsa-miR-3672, hsa-miR-155-5p, hsa-miR-3677-3p, hsa-miR-548bb-5p, hsa-miR-335-5p, hsa-miR-4436a, hsa-miR-518a-5p, hsa-miR-6796-3p, hsa-miR-3612, hsa-miR-4438, hsa-miR-424-5p, hsa-miR-548ae-5p, hsa-miR-4252, hsa-miR-31-5p, hsa-miR-1231, hsa-miR-676-5p, hsa-miR-3162-5p,
hsa-miR-548z, hsa-miR-6128, hsa-miR-513c-3p, hsa-miR-4421, hsa-miR-1288-5p, hsa-miR-23c, hsa-miR-6829-3p, hsa-miR-6743-5p, hsa-miR-466, hsa-miR-8064, hsa-miR-6834-3p, hsa-miR-548w, hsa-miR-6804-5p, hsa-miR-1287-5p, hsa-miR-4632-3p, hsa-miR-3622a-3p, hsa-miR-1343-5p, hsa-miR-5194, hsa-miR-891b, hsa-miR-4802-3p, hsa-miR-5196-5p, hsa-miR-382-5p, hsa-miR-4740-3p, hsa-miR-3191-3p, hsa-miR-657,
hsa-miR-6835-3p, hsa-miR-520e-3p, hsa-miR-302c-5p, hsa-miR-548m, hsa-miR-6133, hsa-miR-8085, hsa-miR-3120-3p, hsa-miR-6817-3p, hsa-miR-6760-5p, hsa-miR-4264, hsa-miR-4789-3p, hsa-miR-4458, hsa-miR-3196, hsa-miR-4495, hsa-miR-620, hsa-miR-6742-3p, hsa-miR-3065-3p, hsa-miR-323b-3p, hsa-miR-874-3p, hsa-miR-6855-5p, hsa-miR-148a-5p, hsa-miR-526b-3p, hsa-miR-496, hsa-miR-548o-5p, hsa-miR-450a-1-3p,
hsa-miR-4644, hsa-let-7g-5p, hsa-miR-432-3p, hsa-miR-190a-3p, hsa-miR-1292-3p, hsa-miR-4670-3p, hsa-miR-4466, hsa-miR-199a-5p, hsa-miR-5583-5p, hsa-miR-4671-3p, hsa-miR-5195-5p, hsa-miR-6796-5p, hsa-miR-212-3p, hsa-miR-6871-5p, hsa-miR-4712-3p, hsa-miR-6755-3p, hsa-miR-548b-5p, hsa-miR-510-3p, hsa-miR-6829-5p, hsa-let-7i-5p, hsa-miR-6864-3p, hsa-miR-4683, hsa-miR-4485-3p, hsa-miR-548d-5p, hsa-miR-4310,
hsa-miR-6785-5p, hsa-miR-497-5p, hsa-miR-544a, hsa-miR-4795-3p, hsa-miR-4276, hsa-miR-425-5p, hsa-miR-4662a-3p, hsa-miR-330-5p, hsa-miR-5584-3p, hsa-miR-4656, hsa-miR-520d-3p, hsa-miR-8077, hsa-miR-3153, hsa-miR-3652, hsa-miR-765, hsa-miR-3928-5p, hsa-miR-6866-5p, hsa-miR-6784-3p, hsa-miR-4533, hsa-miR-150-5p, hsa-miR-3916, hsa-miR-24-3p, hsa-miR-409-3p, hsa-miR-152-3p, hsa-miR-4692,
hsa-miR-323a-3p, hsa-miR-1226-5p, hsa-miR-10b-5p, hsa-miR-376a-5p, hsa-miR-4432, hsa-miR-519b-3p, hsa-miR-4259, hsa-miR-19b-3p, hsa-miR-5683, hsa-miR-5692a, hsa-miR-548a-3p, hsa-miR-7151-3p, hsa-miR-4696, hsa-miR-4453, hsa-miR-30e-5p, hsa-miR-552-5p, hsa-miR-5690, hsa-miR-29c-3p, hsa-miR-6851-3p, hsa-miR-4251, hsa-miR-4724-3p, hsa-miR-4517, hsa-miR-1587, hsa-miR-4722-3p, hsa-miR-4446-3p,
hsa-miR-3188, hsa-miR-6715a-3p, hsa-miR-6867-5p, hsa-miR-222-3p, hsa-miR-7704, hsa-miR-630, hsa-miR-6782-3p, hsa-miR-135b-5p, hsa-miR-548at-5p, hsa-miR-30d-3p, hsa-miR-4726-3p, hsa-miR-4793-3p, hsa-miR-4747-5p, hsa-miR-3650, hsa-miR-873-5p, hsa-miR-766-5p, hsa-miR-1914-3p, hsa-miR-3688-3p, hsa-miR-4668-3p, hsa-miR-670-3p, hsa-miR-5589-3p, hsa-miR-96-5p, hsa-miR-450b-5p, hsa-miR-106b-5p, hsa-miR-527,
hsa-miR-4803, hsa-miR-4723-5p, hsa-miR-4428, hsa-miR-7157-5p, hsa-miR-122-5p, hsa-miR-4316, hsa-miR-646, hsa-miR-4514, hsa-miR-193b-5p, hsa-miR-619-5p, hsa-miR-651-3p, hsa-miR-6514-3p, hsa-miR-7853-5p, hsa-miR-5698, hsa-miR-3121-3p, hsa-miR-6778-3p, hsa-miR-4688, hsa-miR-581, hsa-let-7f-2-3p, hsa-miR-1236-5p, hsa-miR-371b-5p, hsa-miR-543, hsa-miR-6509-3p, hsa-miR-1265, hsa-let-7c-5p,
hsa-miR-192-3p, hsa-miR-2681-5p, hsa-miR-7845-5p, hsa-miR-301a-3p, hsa-miR-9500, hsa-miR-526b-5p, hsa-miR-1253, hsa-miR-548bb-3p, hsa-miR-21-3p, hsa-miR-8062, hsa-miR-3913-3p, hsa-miR-5089-5p, hsa-miR-3925-3p, hsa-miR-34b-5p, hsa-miR-6124, hsa-miR-6733-5p, hsa-miR-4295, hsa-miR-6791-3p, hsa-miR-938, hsa-miR-3617-5p, hsa-miR-590-3p, hsa-miR-4258, hsa-miR-4693-3p, hsa-miR-217-5p, hsa-miR-4330,
hsa-miR-7150, hsa-miR-6848-3p, hsa-miR-5047, hsa-miR-4715-5p, hsa-miR-520b-3p, hsa-miR-2909, hsa-miR-663a, hsa-miR-641, hsa-miR-142-5p, hsa-miR-376a-3p, hsa-miR-4468, hsa-miR-1251-3p, hsa-miR-1224-3p, hsa-miR-3151-5p, hsa-miR-6508-3p, hsa-miR-4743-5p, hsa-miR-1976, hsa-miR-548o-3p, hsa-miR-520h, hsa-miR-4691-3p, hsa-miR-16-5p, hsa-miR-381-3p, hsa-miR-181b-5p, hsa-miR-3173-5p, hsa-let-7b-5p,
hsa-miR-655-3p, hsa-miR-145-5p, hsa-miR-610, hsa-miR-4758-5p, hsa-miR-450b-3p, hsa-miR-6783-3p, hsa-miR-4282, hsa-miR-4512, hsa-miR-548as-3p, hsa-miR-3134, hsa-miR-512-3p, hsa-miR-454-3p, hsa-miR-26b-5p, hsa-miR-32-5p, hsa-miR-296-3p, hsa-miR-1910-3p, hsa-miR-22-3p, hsa-miR-6799-3p, hsa-miR-4701-5p, hsa-miR-4728-3p, hsa-miR-494-3p, hsa-miR-16-2-3p, hsa-miR-204-3p, hsa-miR-3914, hsa-miR-4435,
hsa-miR-660-3p, hsa-miR-4733-5p, hsa-miR-6837-3p, hsa-miR-4308, hsa-miR-6886-3p, hsa-miR-6811-3p, hsa-miR-3190-5p, hsa-miR-493-3p, hsa-miR-5001-5p, hsa-miR-221-3p, hsa-miR-939-3p, hsa-miR-6827-5p, hsa-miR-6798-5p, hsa-miR-5589-5p, hsa-miR-6736-5p, hsa-miR-455-5p, hsa-miR-5187-3p, hsa-miR-29b-3p, hsa-miR-1292-5p, hsa-miR-548am-5p, hsa-miR-6882-3p, hsa-miR-1257, hsa-miR-8054, hsa-miR-519a-3p, hsa-miR-4482-3p,
hsa-miR-93-5p, hsa-miR-302e, hsa-miR-4262, hsa-miR-194-3p, hsa-miR-6799-5p, hsa-miR-653-5p, hsa-miR-4488, hsa-miR-548t-5p, hsa-miR-15a-5p, hsa-miR-3133, hsa-miR-622, hsa-miR-3157-3p, hsa-miR-3663-3p, hsa-miR-432-5p, hsa-miR-302d-3p, hsa-miR-625-3p, hsa-miR-2682-5p, hsa-miR-125b-5p, hsa-miR-1301-3p, hsa-miR-744-5p, hsa-miR-3177-5p, hsa-miR-5582-5p, hsa-miR-548x-3p, hsa-miR-548u, hsa-miR-132-3p,
hsa-miR-337-3p, hsa-miR-8070, hsa-miR-4464, hsa-miR-185-3p, hsa-miR-196b-5p, hsa-miR-335-3p, hsa-miR-6795-5p, hsa-miR-1227-3p, hsa-miR-214-3p, hsa-miR-6756-3p, hsa-miR-6731-5p, hsa-miR-6847-3p, hsa-miR-149-5p, hsa-miR-505-5p, hsa-miR-1281, hsa-miR-592, hsa-miR-520f-5p, hsa-miR-196b-3p, hsa-miR-6865-3p, hsa-miR-6513-5p, hsa-miR-4999-3p, hsa-miR-17-3p, hsa-miR-4271, hsa-miR-7155-5p, hsa-miR-1538,
hsa-miR-6884-5p, hsa-miR-8059, hsa-miR-3675-3p, hsa-miR-4471, hsa-miR-6129, hsa-miR-1193, hsa-miR-6738-5p, hsa-miR-4649-3p, hsa-miR-4498, hsa-miR-3613-5p, hsa-miR-320a-3p, hsa-miR-769-3p, hsa-miR-6826-3p, hsa-miR-6805-5p, hsa-miR-30c-1-3p, hsa-miR-4302, hsa-miR-4509, hsa-miR-4684-3p, hsa-miR-4793-5p, hsa-miR-4291, hsa-miR-6516-5p, hsa-miR-764, hsa-miR-181d-5p

microRNA set: microtubule (GO:0005874)
